Gene list: GoLoco motif
Species: Homo sapiens
Database: Harmonizome dataset InterPro Predicted Protein Domain Annotations
Link: https://www.ebi.ac.uk/interpro/entry/IPR003109
Set type: protein domain
Association: protein-protein domain associations by sequence similarity to domain signatures
Measurement: association by computational motif search

Genes (7):
GPSM1, GPSM2, GPSM3, PCP2, RAP1GAP, RGS12, RGS14
